Relations of Saccharomyces cerevisiae ADH4 in curated interaction databases, through Pathway Commons

ADH4 interacts with ARF3 (IntAct/BioGRID) [PMID 18467557]; SSA1 (IntAct) [PMID 19536198].